Enzymatic degradation of dopamine by COMT
Rattus norvegicus, Reactome, Enrichment Map gene sets

Identifier: R-RNO-379397.1
Note: members projected from human orthologs

Genes (3):
Comt, Maoa, Tomt
